NDUFA8 (Homo sapiens): relations recorded in curated interaction databases

NDUFA8 interacts with ACAD9 (IntAct/BioGRID) [PMID 26186194, 28514442]; ACTB (BioGRID) [PMID 31536960]; AGPS (BioGRID) [PMID 31536960]; AIFM1 (IntAct/BioGRID) [PMID 29568061, 34079125]; APOE (BioGRID) [PMID 31536960]; APOO (BioGRID) [PMID 32877691]; ASPH (BioGRID) [PMID 31536960]; ASXL1 (BioGRID) [PMID 36180891]; ASXL2 (BioGRID) [PMID 36180891]; ATM (IntAct/BioGRID) [PMID 26496610]; ATP1B3 (BioGRID) [PMID 26344197]; ATP5F1B (BioGRID) [PMID 31536960]; ATP5PO (BioGRID) [PMID 26344197, 31536960]; ATP6V1B2 (BioGRID) [PMID 31536960]; ATXN3 (BioGRID) [PMID 29111377]; BCKDHA (BioGRID) [PMID 31536960]; C15orf48 (BioGRID) [PMID 27499296]; CAMK2B (IntAct/BioGRID) [PMID 26186194, 28514442, 33961781]; CAMK2D (BioGRID) [PMID 26186194]; CAMK2G (IntAct/BioGRID) [PMID 26186194, 28514442, 33961781]; CANX (BioGRID) [PMID 31536960]; CAPZB (BioGRID) [PMID 35271311]; CCDC90B (BioGRID) [PMID 32877691]; CCNF (BioGRID) [PMID 36114006]; CHCHD10 (BioGRID) [PMID 27499296].
NDUFA8 interacts with CHCHD2 (BioGRID) [PMID 26344197]; CHCHD3 (BioGRID) [PMID 26344197]; CHCHD6 (BioGRID) [PMID 26344197]; CISD3 (BioGRID) [PMID 27499296]; CLPB (BioGRID) [PMID 32877691]; CNTROB (IntAct/BioGRID) [PMID 26496610]; COA3 (BioGRID) [PMID 31536960]; COQ9 (BioGRID) [PMID 27499296]; CORO1C (BioGRID) [PMID 31536960]; COX14 (IntAct/BioGRID) [PMID 29568061]; COX15 (BioGRID) [PMID 32877691]; COX4I1 (IntAct/BioGRID) [PMID 29568061, 34079125]; COX7A2 (BioGRID) [PMID 31536960]; CPT1A (BioGRID) [PMID 31536960]; CYB5R1 (BioGRID) [PMID 31536960]; CYB5R3 (BioGRID) [PMID 31536960]; DIABLO (BioGRID) [PMID 32877691]; DMWD (IntAct) [PMID 32814053]; ECSIT (IntAct/BioGRID) [PMID 26186194, 28514442, 33961781]; EEF2 (BioGRID) [PMID 31536960]; EFTUD2 (BioGRID) [PMID 28515276]; EGLN3 (BioGRID) [PMID 26972000]; EMC2 (BioGRID) [PMID 31536960]; ESR1 (IntAct/BioGRID) [PMID 31527615]; FAS (BioGRID) [PMID 34917906].
NDUFA8 interacts with FMC1 (BioGRID) [PMID 27499296]; FOXRED1 (BioGRID) [PMID 25678554]; G3BP1 (IntAct) [PMID 34901782]; GLIPR1L2 (IntAct/BioGRID) [PMID 30021884]; GNG5 (BioGRID) [PMID 31536960]; GOLT1B (IntAct/BioGRID) [PMID 26496610]; HADHA (BioGRID) [PMID 31536960]; HADHB (BioGRID) [PMID 31536960]; HMOX2 (BioGRID) [PMID 31536960]; HSDL2 (BioGRID) [PMID 26344197]; HSPA8 (BioGRID) [PMID 32687490]; HSPD1 (IntAct/BioGRID) [PMID 29568061]; HTRA2 (IntAct/BioGRID) [PMID 31617661]; IMMP1L (IntAct/BioGRID) [PMID 31617661]; IMMP2L (IntAct/BioGRID) [PMID 31617661]; INS (BioGRID) [PMID 32457219]; ITFG1 (BioGRID) [PMID 25437307]; JOSD2 (IntAct/BioGRID) [PMID 28514442, 33961781]; KAT6A (BioGRID) [PMID 36180891]; KBTBD4 (BioGRID) [PMID 33417871]; KDM1A (BioGRID) [PMID 23455924]; KLC3 (IntAct/BioGRID) [PMID 26496610]; LACTB (IntAct/BioGRID) [PMID 31617661]; LMBR1L (BioGRID) [PMID 31073040]; LRRC59 (BioGRID) [PMID 31536960].
NDUFA8 interacts with MAP3K10 (IntAct/BioGRID) [PMID 32707033]; MAPT (IntAct) [PMID 35063084]; MT-ND1 (IntAct/BioGRID) [PMID 19688755, 26186194, 28514442, 33961781]; MT-ND4 (IntAct/BioGRID) [PMID 19688755, 26186194, 28514442, 33961781]; MT-ND5 (IntAct/BioGRID) [PMID 26186194, 28514442, 33961781]; MTCH2 (BioGRID) [PMID 31536960]; MYC (IntAct/BioGRID) [PMID 17314511, 35013218]; MYCN (BioGRID) [PMID 35013218]; NDUFA1 (IntAct/BioGRID) [PMID 26186194, 28514442, 33961781]; NDUFA10 (IntAct) [PMID 19688755]; NDUFA11 (IntAct/BioGRID) [PMID 19688755, 24344204]; NDUFA12 (IntAct/BioGRID) [PMID 19688755, 26186194, 28514442, 33961781]; NDUFA13 (IntAct/BioGRID) [PMID 19688755, 33961781]; NDUFA2 (IntAct/BioGRID) [PMID 19688755, 26186194]; NDUFA3 (IntAct/BioGRID) [PMID 26186194, 28514442, 31536960, 33961781]; NDUFA4 (IntAct/BioGRID) [PMID 19688755, 27499296]; NDUFA5 (IntAct/BioGRID) [PMID 19688755, 31536960]; NDUFA6 (IntAct) [PMID 12611891, 19688755]; NDUFA7 (IntAct/BioGRID) [PMID 19688755, 26186194, 28514442, 33961781]; NDUFA9 (IntAct/BioGRID) [PMID 19688755, 26186194, 28514442, 33961781]; NDUFAF1 (IntAct/BioGRID) [PMID 26186194, 28514442, 33961781]; NDUFAF3 (IntAct/BioGRID) [PMID 24344204]; NDUFB1 (IntAct/BioGRID) [PMID 26186194, 28514442, 33961781]; NDUFB10 (IntAct/BioGRID) [PMID 19688755, 31536960]; NDUFB11 (IntAct) [PMID 19688755].
NDUFA8 interacts with NDUFB3 (IntAct/BioGRID) [PMID 19688755, 26186194, 28514442, 33961781]; NDUFB4 (BioGRID) [PMID 26186194, 33961781]; NDUFB5 (IntAct/BioGRID) [PMID 19688755, 26186194, 28514442, 33961781]; NDUFB6 (IntAct/BioGRID) [PMID 26186194, 28514442, 33961781]; NDUFB7 (IntAct/BioGRID) [PMID 19688755, 26186194, 28514442, 33961781]; NDUFB8 (IntAct/BioGRID) [PMID 19688755, 26186194, 28514442, 33961781]; NDUFB9 (IntAct/BioGRID) [PMID 19688755, 26186194, 28514442, 31536960, 33961781]; NDUFC2 (IntAct/BioGRID) [PMID 19688755, 26186194, 28514442, 33961781]; NDUFS1 (IntAct/BioGRID) [PMID 19688755, 26186194, 28514442, 31536960, 33961781]; NDUFS2 (IntAct/BioGRID) [PMID 19688755, 26186194, 28514442]; NDUFS3 (IntAct/BioGRID) [PMID 19688755, 21310150, 27499296, 31536960]; NDUFS4 (IntAct/BioGRID) [PMID 19688755, 26186194, 28514442, 31536960, 33961781]; NDUFS5 (IntAct/BioGRID) [PMID 19688755, 31536960]; NDUFS6 (IntAct/BioGRID) [PMID 19688755, 26186194, 28514442, 31536960, 33961781]; NDUFS7 (IntAct/BioGRID) [PMID 19688755, 26186194, 28514442]; NDUFS8 (IntAct/BioGRID) [PMID 19688755, 26186194, 28514442, 31536960, 33961781]; NDUFV1 (IntAct/BioGRID) [PMID 19688755, 26186194, 28514442, 31536960, 33961781]; NDUFV2 (IntAct/BioGRID) [PMID 19688755, 26186194, 28514442, 33961781]; NDUFV3 (IntAct/BioGRID) [PMID 19688755, 26186194, 28514442, 33961781]; NNT (BioGRID) [PMID 31536960]; OCIAD1 (BioGRID) [PMID 32877691]; OGDH (BioGRID) [PMID 31536960]; OMA1 (IntAct/BioGRID) [PMID 31617661]; OPA1 (BioGRID) [PMID 32877691]; OPTN (BioGRID) [PMID 31723608].
NDUFA8 interacts with P4HA1 (BioGRID) [PMID 31536960]; PARL (IntAct/BioGRID) [PMID 31617661]; PDHA1 (BioGRID) [PMID 31536960]; PDHB (BioGRID) [PMID 31536960]; PHB1 (BioGRID) [PMID 31536960]; PHB2 (BioGRID) [PMID 31536960, 34079125]; PIH1D1 (BioGRID) [PMID 28515276]; PLEKHA4 (BioGRID) [PMID 31091453]; PLGRKT (IntAct/BioGRID) [PMID 29568061]; POR (BioGRID) [PMID 31536960]; PPARG (IntAct/BioGRID) [PMID 35140242]; PRDX3 (BioGRID) [PMID 31536960]; PTGES2 (BioGRID) [PMID 31536960]; PTPMT1 (BioGRID) [PMID 27499296]; RAB7A (IntAct/BioGRID) [PMID 26496610, 31536960]; RCN2 (BioGRID) [PMID 31536960]; RIPK4 (IntAct/BioGRID) [PMID 26972000]; RMND1 (BioGRID) [PMID 32877691]; RNF31 (BioGRID) [PMID 24726327]; RSU1 (BioGRID) [PMID 26344197]; SCCPDH (BioGRID) [PMID 31536960]; SCO1 (IntAct/BioGRID) [PMID 29568061]; SFXN1 (IntAct/BioGRID) [PMID 29568061, 31536960, 34079125]; SLC16A11 (IntAct) [PMID 28666119]; SLC25A12 (BioGRID) [PMID 32877691].
NDUFA8 interacts with SLC25A24 (BioGRID) [PMID 31536960]; SLC25A51 (BioGRID) [PMID 32877691]; SPRED1 (IntAct) [PMID 32814053]; SURF1 (BioGRID) [PMID 32877691]; TAF1 (BIND) [PMID 12808131]; TBC1D4 (IntAct) [PMID 23455924]; TIMMDC1 (IntAct/BioGRID) [PMID 24344204]; TOMM22 (BioGRID) [PMID 31536960]; TOMM5 (BioGRID) [PMID 31536960]; TRIM55 (IntAct/BioGRID) [PMID 31391242]; TRIM63 (BioGRID) [PMID 31391242]; TRIM67 (BioGRID) [PMID 36215168]; TUFM (BioGRID) [PMID 31536960]; UQCRB (BioGRID) [PMID 26344197]; UQCRC1 (BioGRID) [PMID 31536960]; UQCRC2 (BioGRID) [PMID 31536960]; UQCRH (BioGRID) [PMID 31536960]; VCP (BioGRID) [PMID 31536960]; VDAC1 (BioGRID) [PMID 26344197, 31536960]; VDAC2 (BioGRID) [PMID 26344197, 31536960]; WAPL (IntAct/BioGRID) [PMID 26186194, 28514442, 33961781]; YME1L1 (IntAct/BioGRID) [PMID 31617661]; ZRANB1 (BioGRID) [PMID 35944360].
NDUFA8 is affected by FAD (IntAct) [PMID 14681455, 16756485, 16828051, 24344204, 30030361]; FMN(3-) (IntAct) [PMID 14681455, 16756485, 16828051, 24344204, 30030361]; Fe2S2 iron-sulfur cluster (IntAct) [PMID 14681455, 16756485, 16828051, 24344204, 30030361]; Fe4S4 iron-sulfur cluster (IntAct) [PMID 14681455, 16756485, 16828051, 24344204, 30030361]; iron-sulfur cluster (IntAct) [PMID 14681455, 16756485, 16828051, 24344204, 30030361].
NDUFA8 is in a complex with MT-ND1 (IntAct/CORUM) [PMID 12611891, 14681455, 15317750, 16756485, 16828051, 24344204 and 1 more]; MT-ND2 (IntAct/CORUM) [PMID 12611891, 14681455, 15317750, 16756485, 16828051, 24344204 and 1 more]; MT-ND3 (IntAct/CORUM) [PMID 12611891, 14681455, 15317750, 16756485, 16828051, 24344204 and 1 more]; MT-ND4 (IntAct) [PMID 14681455, 16756485, 16828051, 24344204, 30030361]; MT-ND4L (IntAct/CORUM) [PMID 12611891, 14681455, 15317750, 16756485, 16828051, 24344204 and 1 more]; MT-ND5 (IntAct/CORUM) [PMID 12611891, 14681455, 16756485, 16828051, 24344204, 30030361]; MT-ND6 (IntAct/CORUM) [PMID 12611891, 14681455, 15317750, 16756485, 16828051, 24344204 and 1 more]; NDUFA1 (IntAct/CORUM) [PMID 12611891, 14681455, 15317750, 16756485, 16828051, 24344204 and 1 more]; NDUFA10 (IntAct/CORUM) [PMID 12611891, 14681455, 15317750, 16756485, 16828051, 24344204 and 1 more]; NDUFA11 (IntAct/CORUM) [PMID 12611891, 14681455, 16756485, 16828051, 24344204, 30030361]; NDUFA12 (IntAct/CORUM) [PMID 12611891, 14681455, 16756485, 16828051, 24344204, 30030361]; NDUFA13 (IntAct/CORUM) [PMID 12611891, 14681455, 16756485, 16828051, 24344204, 30030361]; NDUFA2 (IntAct/CORUM) [PMID 12611891, 14681455, 16756485, 16828051, 24344204, 30030361]; NDUFA3 (IntAct/CORUM) [PMID 12611891, 14681455, 15317750, 16756485, 16828051, 24344204 and 1 more]; NDUFA4 (CORUM) [PMID 12611891]; NDUFA5 (IntAct/CORUM) [PMID 12611891, 14681455, 16756485, 16828051, 24344204, 30030361]; NDUFA6 (IntAct/CORUM) [PMID 12611891, 14681455, 15317750, 16756485, 16828051, 24344204 and 1 more]; NDUFA7 (IntAct/CORUM) [PMID 12611891, 14681455, 16756485, 16828051, 24344204, 30030361]; NDUFA9 (IntAct/CORUM) [PMID 12611891, 14681455, 15317750, 16756485, 16828051, 24344204 and 1 more]; NDUFAB1 (IntAct/CORUM) [PMID 12611891, 14681455, 16756485, 16828051, 24344204, 30030361]; NDUFB1 (IntAct/CORUM) [PMID 12611891, 14681455, 16756485, 16828051, 24344204, 30030361]; NDUFB10 (IntAct/CORUM) [PMID 12611891, 14681455, 16756485, 16828051, 24344204, 30030361]; NDUFB11 (IntAct/CORUM) [PMID 12611891, 14681455, 16756485, 16828051, 24344204, 30030361]; NDUFB2 (IntAct/CORUM) [PMID 12611891, 14681455, 16756485, 16828051, 24344204, 30030361]; NDUFB3 (IntAct/CORUM) [PMID 12611891, 14681455, 16756485, 16828051, 24344204, 30030361].
NDUFA8 is in a complex with NDUFB4 (IntAct/CORUM) [PMID 12611891, 14681455, 16756485, 16828051, 24344204, 30030361]; NDUFB5 (IntAct/CORUM) [PMID 12611891, 14681455, 16756485, 16828051, 24344204, 30030361]; NDUFB6 (IntAct/CORUM) [PMID 12611891, 14681455, 16756485, 16828051, 24344204, 30030361]; NDUFB7 (IntAct/CORUM) [PMID 12611891, 14681455, 16756485, 16828051, 24344204, 30030361]; NDUFB8 (IntAct/CORUM) [PMID 12611891, 14681455, 16756485, 16828051, 24344204, 30030361]; NDUFB9 (IntAct/CORUM) [PMID 12611891, 14681455, 16756485, 16828051, 24344204, 30030361]; NDUFC1 (IntAct/CORUM) [PMID 12611891, 14681455, 15317750, 16756485, 16828051, 24344204 and 1 more]; NDUFC2 (IntAct/CORUM) [PMID 12611891, 14681455, 16756485, 16828051, 24344204, 30030361]; NDUFS1 (IntAct/CORUM) [PMID 12611891, 14681455, 16756485, 16828051, 24344204, 30030361]; NDUFS2 (IntAct/CORUM) [PMID 12611891, 14681455, 16756485, 16828051, 24344204, 30030361]; NDUFS3 (IntAct/CORUM) [PMID 12611891, 14681455, 16756485, 16828051, 24344204, 30030361]; NDUFS4 (IntAct/CORUM) [PMID 12611891, 14681455, 16756485, 16828051, 24344204, 30030361]; NDUFS5 (IntAct/CORUM) [PMID 12611891, 14681455, 15317750, 16756485, 16828051, 24344204 and 1 more]; NDUFS6 (IntAct/CORUM) [PMID 12611891, 14681455, 16756485, 16828051, 24344204, 30030361]; NDUFS7 (IntAct/CORUM) [PMID 12611891, 14681455, 16756485, 16828051, 24344204, 30030361]; NDUFS8 (IntAct/CORUM) [PMID 12611891, 14681455, 16756485, 16828051, 24344204, 30030361]; NDUFV1 (IntAct/CORUM) [PMID 12611891, 14681455, 16756485, 16828051, 24344204, 30030361]; NDUFV2 (IntAct/CORUM) [PMID 12611891, 14681455, 16756485, 16828051, 24344204, 30030361]; NDUFV3 (IntAct/CORUM) [PMID 12611891, 14681455, 16756485, 16828051, 24344204, 30030361].